mmu-miR-667-3p
Mus musculus, Enrichr library miRTarBase 2017

Set type: experimentally supported targets of a microRNA
Resource: http://mirtarbase.mbc.nctu.edu.tw/

Genes (22):
Acmsd, Acvr1c, Arpc4, Atp5mc3, Atp6v1e2, Ca5b, Comt, Disp2, Egln2, Elovl5, Fyco1, H2bc9, Itsn1, Lrrc47, Mcph1, N4bp1, Smg7, Tceal3, Tceanc, Trim9, Ube2j2, Vps9d1
